Organism: Drosophila melanogaster
Source: Gene Ontology annotations
Aspect: cellular component
Further genes annotated only to more specific terms: 528
Evidence codes: IBA biological aspect of ancestor; IDA direct assay

Genes annotated directly (2):
- comm (commissureless): is active in, IDA PMID:14550530
- Dap160 (Dynamin associated protein 160): is active in, IBA

GO term: intracellular vesicle
Any vesicle that is part of the intracellular region.
Identifier: GO:0097708
Parent terms: is a vesicle; is a intracellular membrane-bounded organelle
Child terms with annotated genes: cytoplasmic vesicle (530)
